peptide-methionine (S)-S-oxide reductase activity
Arabidopsis thaliana, Gene Ontology annotations

Catalysis of the reaction: L-methionyl-[protein] + [thioredoxin]-disulfide + H2O = L-methionyl-(S)-S-oxide-[protein] + [thioredoxin]-dithiol.

Identifier: GO:0008113
Synonyms: methionine sulfoxide (protein) reductase activity; peptide-methionine-(S)-S-oxide reductase activity; protein-methionine-S-oxide reductase activity
Parent terms: is a oxidoreductase activity, acting on a sulfur group of donors, disulfide as acceptor; is a catalytic activity, acting on a protein
Aspect: molecular function
Evidence codes: IBA biological aspect of ancestor; IDA direct assay; IEA electronic annotation; IMP mutant phenotype; TAS traceable author statement

Genes annotated directly (5):
- MSRA5 (Peptide methionine sulfoxide reductase family protein): enables, IEA; IBA
- PMSR3 (peptidemethionine sulfoxide reductase 3): enables, IDA PMID:10806242; TAS PMID:17031545; IEA; IBA
- PMSR1 (peptidemethionine sulfoxide reductase 1): enables, IEA; IBA
- PMSR4 (peptide met sulfoxide reductase 4): enables, IDA PMID:10806242; IDA PMID:15516509; IEA; IBA
- PMSR2 (peptidemethionine sulfoxide reductase 2): enables, IMP PMID:19392687; IEA; IBA
